creatine kinase activity
Rattus norvegicus, Gene Ontology annotations

Catalysis of the reaction: ATP + creatine = N-phosphocreatine + ADP + 2 H+.

Identifier: GO:0004111
Parent terms: is a kinase activity; is a phosphotransferase activity, nitrogenous group as acceptor
Aspect: molecular function
Evidence codes: IBA biological aspect of ancestor; IDA direct assay; IEA electronic annotation; ISO sequence orthology; ISS sequence or structural similarity; TAS traceable author statement

Genes annotated directly (5):
- Ckm (creatine kinase, M-type): enables, IDA PMID:12069495; TAS PMID:7969181; IEA; ISS; 2 more
- Ckmt2 (creatine kinase, mitochondrial 2): enables, IEA; IBA
- Map4k4 (mitogen-activated protein kinase kinase kinase kinase 4): enables, ISO
- Ckmt1 (creatine kinase, mitochondrial 1): enables, IDA PMID:1998693; IEA; IBA
- Ckb (creatine kinase B): enables, IEA; ISS (occurs in brown adipose tissue; positively regulates adaptive thermogenesis; part of futile creatine cycle); ISS; IBA; 1 more
